Transcription factor: MYB73 (AT4G37260)
Species: Arabidopsis thaliana
Database: AGRIS AtRegNet

Confirmed direct targets, PMID 25533953 (17):
- FRA8 (Exostosin family protein)
- LAC17 (laccase 17)
- ATCAD4 (GroES-like zinc-binding alcohol dehydrogenase family protein)
- MYB46 (myb domain protein 46)
- VND7 (vascular related NAC-domain protein 7)
- HCT (hydroxycinnamoyl-CoA shikimate/quinate hydroxycinnamoyl transferase)
- AT4G28370 (RING/U-box superfamily protein)
- IRX1 (cellulose synthase family protein)
- PHB (Homeobox-leucine zipper family protein / lipid-binding START domain-containing protein)
- IRX6 (COBRA-like extracellular glycosyl-phosphatidyl inositol-anchored protein family)
- IRX9 (Nucleotide-diphospho-sugar transferases superfamily protein)
- KNAT7 (homeobox knotted-like protein)
- 4CL1 (4-coumarate:CoA ligase 1)
- IRX3 (Cellulose synthase family protein)
- PGSIP3 (plant glycogenin-like starch initiation protein 3)
- PGSIP1 (plant glycogenin-like starch initiation protein 1)
- GUT2 (Exostosin family protein)
